Gene set: dhfr
Species: Homo sapiens
Database: Harmonizome dataset GeneRIF Biological Term Annotations
Description: dihydrofolate reductase. Dihydrofolate reductase converts dihydrofolate into tetrahydrofolate, a methyl group shuttle required for the de novo synthesis of purines, thymidylic acid, and certain amino acids. While the functional dihydrofolate reductase gene has been mapped to chromosome 5, multiple intronless processed pseudogenes or dihydrofolate reductase-like genes have been identified on separate chromosomes. Dihydrofolate reductase deficiency has been linked to megaloblastic anemia. Several transcript variants encoding different isoforms have been found for this gene. [provided by RefSeq, Mar 2014] (NCBI Entrez Gene Database, 1719)
Set type: biological term
Association: gene-biological term associations from literature-supported statements describing functions of genes
Measurement: association by literature curation

Genes (15):
UGT2B17, CTNNB1, TMEM8B, GMNN, PRKDC, DHFR, FOXK1, GGH, TYMS, MTHFR, FPGS, GSK3B, ATIC, SHMT1, DHFR2
